Disease: cataract 6 multiple types
Species: Homo sapiens
Database: Alliance of Genome Resources disease annotations
Description: A cataract that has material basis in heterozygous mutation in the EPHA2 gene on chromosome 1p36.
Identifier: DOID:0110229
Synonyms: age-cortical cataract 2; age-related cortical cataract 2; age-related cortical cataract 6; ARCC2; CTPP1; CTRCT6
Parent terms: is a autosomal dominant disease; is a cataract
Evidence codes: IAGP association of genotype and phenotype; IEA electronic annotation

Associated genes (1):
- EPHA2 (EPH receptor A2): implicated via orthology, IEA based on Epha2 (Mmu) | implicated, IAGP
